Disease: Typical urticaria pigmentosa
Species: Homo sapiens
Database: Orphanet rare diseases and associated genes
Identifier: ORPHA:158766
Parent terms: is a Maculopapular cutaneous mastocytosis

Associated genes (1):
- KIT (KIT proto-oncogene, receptor tyrosine kinase): disease-causing germline mutation(s), PMID:11505412
